Cancer stem cell, Undefined, Gallbladder Cancer
Mus musculus, CellMarker 2.0

Papers: Strategies for isolating and enriching cancer stem cells: well begun is half done. Stem cells and development 2013 (PMID 23540661)
Tissue: Undefined
Condition: Gallbladder Cancer

Marker genes (2):
- Cd44 (CD44 antigen): review (PMID 23540661)
- Prom1 (prominin 1): reported as CD133; review (PMID 23540661)
